HEYA8
Homo sapiens, Harmonizome dataset CCLE Cell Line Gene Expression Profiles

cell line derived from ovary (Cancer Cell Line Encyclopedia)

Set type: cell line
Association: gene-cell line associations by differential expression of gene across cell lines
Measurement: gene expression by microarray

High expression (260):
CYP4A11, ESM1, ELK3, NUDT5, KAAG1, CFAP54, RGS10, TBC1D29P, PTTG2, SWI5, H1-3, AOX1, ECSCR, SSR3, VEPH1, ACTRT3, PSMD2, TMEM71, ADTRP, ARGLU1-DT, RSPH4A, HOXD4, GPR17, TIE1, VSTM1,
GPR4, RNF17, STPG3, TAF1B, EIF2A, EHD4, MB21D2, H1-5, ROBO4, CDH5, LOC100506731, TBX20, CCNH, H1-4, G0S2, TEX10, IGF2BP2, LINC02877, DLST, ADAMTS6, BAX, NMD3, LETM2, NAGS, TRDMT1,
LPAR3, RASSF8, ERICH6, CLDN11, RPL35A, OSCAR, MRPS22, MRPL52, EMG1, LOC100129104, CCDC169, INSC, SNAPC1, CWC27, PDE2A, SMG6, SCN8A, ADAD1, ZC3H11D, FAM24B, PEAR1, RBFOX3, LOC100506314, LOC100128993, SPMIP10,
DCLK3, KCNJ5-AS1, OTOS, MAT2A, MAPKAP1, RPL22L1, FEZ2, PRXL2C, BLID, FOXD1, TAAR5, C11orf16, CZIB, NOSIP, CEP63, OR2J3, HMGB4, TLCD5, NOX4, LOC257396, RRAS2, DLC1, LOC340017, MTG1, NUDCD1,
BNIP1, SCARF1, PGM2, CYP3A43, EPHX4, SLITRK2, KRTAP4-9, BACH1, PDPN, CIMAP2, SCGB1D1, FXR1, FOXN1, LOC100505774, PRM3, HMGA1, RECQL, HTR7P1, HACL1, GADD45A, ANXA2P3, POLM, ETS1, PTCD2, LOC286177,
LRRC40, HSD11B1, JMJD1C, UAP1, CIMIP1, MBD3L1, LOC339874, SLC6A15, MRPS28, TUBB6, DYRK4, TMEM69, BTF3P11, CKAP2L, PSAT1, BCCIP, ZNF804B, DPH6, CETN3, TOMM34, SPIC, RSRC1, EDA2R, RAD21L1, KCNK13,
MAPK8, SMURF2, IL12A, GCFC2, ARHGAP24, SPHK1, DHX36, CDV3, LOC152225, BRS3, CCDC59, KIR2DL1, KRT36, PAPPA2, ECT2, TBC1D26, UGCG, UTP15, NT5C, KTI12, HEBP1, CDC123, LOC100506379, CITED4, ADAMTSL1,
TEAD4, TMEM232, LOC339298, MARCHF8, FXYD4, PROP1, TFAM, IL13RA2, PLEKHA5, YARS2, NUP54, GTPBP8, LOC100505870, MBL1P, TMEM213, ERCC2, MYH16, RRM2B, PRKCE, REXO2, EMC2, NDUFB5, EPHB1, MRPL15, SYT9,
RMDN1, OAF, DNAJC13, CYS1, LOC100506406, LRRC34, WARS2, TRMT5, VPS25, MRPL54, TIMM8A, SPATA24, ZFR, PHKA1-AS1, LINC00474, FJX1, LOC100507391, DCP1B, TGS1, DEPDC1, RPL30, KLF14, CASP4, ASB17, LOC285095,
RAD51B, MT4, RHOF, GABBR2, PLRG1, CRACR2A, TMEM14B, DDX1, PIBF1, MITD1, MME, HTR3C, GYG1, LOC100506691, COQ3, IL1A, ARHGAP22, NIP7, MS4A2, IGHV3-72, FER1L5, TMEM18, TYW3, ME3, CDCA7L,
NUP37, TOE1, PHF5A, RACGAP1P1, MRPL50, SOX3, RBM7, RNF7, TRHDE, EMP1

Low expression (274):
FBXO9, FBXO44, PDXDC1, STK35, SETD1B, ZNF746, ZNF398, BAZ1B, TRAPPC14, ZNF786, GNAO1-AS1, DGCR2, CRAMP1, RAB40C, ZNF436, KMT2C, PDPK1, PARP16, CLDN20, TNPO2, CBFA2T2, KIAA0232, CLEC16A, ANKS1A, AMMECR1L,
ZSCAN25, C10orf71, AKAP17A, BRD1, ANO8, RHBDD2, PICK1, IL36G, SLC13A5, TLE6, APOL2, FBXW9, TRRAP, CLPTM1L, ZKSCAN1, GOSR1, PCGF3, TRAFD1, MECP2, MGC27345, STK11IP, TRAPPC2, SLC9A5, MED26, UVSSA,
PNMA3, SS18L1, GVINP1, UNKL, TENT4A, CRIPAK, NEB, GRM4, CPNE6, PHACTR4, SLC25A44, MSL1, HECTD4, WDR93, EIF2AK3, SOCS7, NACC1, CLASP1, ABCA4, KMT2E, NECTIN4, UBN2, GPBAR1, HDAC6, FASTK,
KIFC2, LOC100506274, KDM5C, GPC2, SEC16A, NHLH1, LMTK2, TF, TMUB1, PPIL6, KRABD2, CACFD1, NTNG2, MCUR1, CUX1, ZNF767P, KIAA1671, CADM3, DCUN1D2, AP5B1, RNF187, SAMD4B, CYP2W1, KLHL32, NAPB,
PNCK, PIGG, SPEN, DYRK1A, SCN4B, LTK, MGRN1, MAVS, CASQ2, HIGD1B, PHLPP2, FAM219A, MED14, AKAP4, PER1, PHAF1, CASP2, ADCK2, KLHDC10, EXOC3L4, SH3BP1, CARD18, ESYT2, MLYCD, DNAJB1,
SLC6A18, HMGXB3, PAX1, ZSCAN29, OFD1, P2RY12, PDIA4, GLRA1, S100PBP, ATXN1L, LPIN3, TBC1D20, LOC100507033, TESK1, KDM8, ETV2, HOOK2, TNFSF11, OLFML1, ZNF445, ZNF337, PRR12, ABHD18, MCEMP1, CBX4,
CDIPT, PLPPR2, FUCA1, TBC1D25, PRSS53, MEF2D, SLC4A2, MTOR, STIM1, CCDC142, ZNF764, SYNRG, PIP5K1C, PPP3R2, ZNF417, POU3F4, DGCR8, PAPLN, LYSMD4, S1PR2, ATP6V1F, CELSR2, CEP104, ARL8A, HUWE1,
DBP, GATAD1, TACR2, TULP1, DNAJC16, USP9X, PANK1, HSPA1B, TNRC18, FAM222B, KLHL25, GCNT7, SERTAD3, TPRN, ZDHHC18, CROCCP3, HGD, WDR90, NEU2, CIC, EP300, SERPINA3, PLXNB1, SMCR8, WDR91,
DLEC1, ACAN, HERC2, PELI3, KIAA0087, CRNDE, ZKSCAN5, GLCCI1, LGALS12, CNNM4, RAB9BP1, ASAP3, USP27X, ZC3HAV1, ZNF343, KIF16B, CLSTN3, NOXA1, SH3GL1P2, ZBED2, CATSPERG, CNOT4, PLIN4, KLHL15, UBA1,
TNXB, TNRC6B, TAF1C, NAPEPLD, CDK5, TFAP2E, POMT2, TLR5, LINC00445, GPRASP1, SYVN1, FNDC8, CEP85, MSRB1, NEK8, LINC00687, KDM3B, SHBG, ZNF775, SNTA1, FOXRED2, ZSCAN21, TRBV7-8, CCL11, RBBP4,
SLC67A1, MANBA, SETD6, TTBK1, ANKIB1, EFNA3, HCN3, HSD11B1L, POFUT2, ZNF789, PFKFB4, PPP1R12B, MKRN1, IGSF8, NEU4, GUSBP11, MLXIP, SRCAP, YY2, DELEC1, YWHAG, CENPBD1P, IRF2BPL, REXO1
